# nonsyndromic congenital nail disorder 4

Organism: Mus musculus
Source: Alliance of Genome Resources disease annotations
Evidence codes: IEA electronic annotation

A nonsyndromic congenital nail disorder that is characterized by complete absence or severe hypoplasia of all fingernails and toenails without significant bone anomalies, and that has material basis in homozygous or compound heterozygous mutation in the R-spondin-4 gene on chromosome 20p13.

Associated genes (1):
- Rspo4 (R-spondin 4): implicated via orthology, IEA based on RSPO4 (Hsa)

Identifier: DOID:0080082
Synonyms: Anonychia; ANONYCHIA/HYPONYCHIA CONGENITA; anonychia congenita; ANONYCHIA TOTALIS; Hyponychia congenita; NDNC4
Parent terms: is a autosomal recessive disease; is a nonsyndromic congenital nail disorder
